Transcription factor: TBP (TATA-box binding protein)
Species: Homo sapiens
Database: TransmiR v3, ChIP-seq

Level 1: binding at a predicted promoter (258):
hsa-mir-3929, hsa-mir-4513, hsa-mir-3913-2, hsa-mir-6872, hsa-mir-4442, hsa-mir-3649, hsa-mir-641, hsa-mir-1285-2, hsa-mir-6724-1, hsa-mir-6773, hsa-mir-9718, hsa-mir-7850, hsa-mir-548c, hsa-mir-944, hsa-mir-6724-4, hsa-mir-1180, hsa-mir-6721, hsa-mir-4441, hsa-mir-8089, hsa-mir-7845, hsa-mir-4425, hsa-mir-1183, hsa-mir-3085, hsa-mir-1305, hsa-mir-4477b,
hsa-mir-4301, hsa-mir-3648-2, hsa-mir-4660, hsa-mir-1284, hsa-mir-1302-2, hsa-mir-4539, hsa-mir-1302-10, hsa-mir-3190, hsa-mir-330, hsa-mir-3143, hsa-mir-3921, hsa-mir-3671, hsa-mir-4538, hsa-mir-4712, hsa-mir-3678, hsa-mir-4440, hsa-mir-938, hsa-mir-3919, hsa-mir-4669, hsa-mir-6089-1, hsa-mir-548x, hsa-mir-1179, hsa-mir-6791, hsa-mir-6724-2, hsa-mir-6770-2,
hsa-mir-26a-1, hsa-mir-4289, hsa-mir-7152, hsa-mir-24-1, hsa-mir-3139, hsa-mir-9903, hsa-mir-4537, hsa-mir-5703, hsa-mir-10395, hsa-mir-10399, hsa-mir-6859-2, hsa-mir-603, hsa-mir-6799, hsa-mir-23b, hsa-mir-2861, hsa-mir-3199-1, hsa-mir-6077, hsa-mir-151a, hsa-mir-5190, hsa-mir-342, hsa-mir-4713, hsa-mir-4784, hsa-mir-6730, hsa-let-7a-3, hsa-mir-3928,
hsa-mir-5692c-2, hsa-mir-1243, hsa-mir-5087, hsa-mir-6131, hsa-mir-617, hsa-mir-3196, hsa-mir-3180-3, hsa-mir-4716, hsa-mir-6073, hsa-mir-125b-1, hsa-mir-9851, hsa-mir-12130, hsa-mir-3180-4, hsa-mir-10522, hsa-mir-4674, hsa-mir-8078, hsa-mir-8082, hsa-mir-12120, hsa-mir-3184, hsa-mir-4508, hsa-mir-1538, hsa-mir-200c, hsa-mir-4737, hsa-mir-12115, hsa-mir-196b,
hsa-mir-4750, hsa-mir-4526, hsa-mir-651, hsa-mir-661, hsa-mir-219a-1, hsa-mir-5688, hsa-mir-101-1, hsa-mir-10396b, hsa-mir-27b, hsa-mir-125b-2, hsa-mir-34a, hsa-mir-26a-2, hsa-let-7b, hsa-let-7a-2, hsa-mir-107, hsa-mir-99a, hsa-mir-335, hsa-mir-12129, hsa-mir-639, hsa-mir-8075, hsa-mir-4659b, hsa-mir-1976, hsa-mir-4520-2, hsa-mir-33b, hsa-mir-4763,
hsa-mir-7107, hsa-mir-6736, hsa-mir-3661, hsa-mir-6800, hsa-mir-10400, hsa-mir-4667, hsa-mir-149, hsa-mir-3198-1, hsa-mir-6081, hsa-mir-3960, hsa-mir-1302-3, hsa-mir-4800, hsa-mir-4736, hsa-mir-3202-1, hsa-mir-4296, hsa-mir-548ak, hsa-mir-4322, hsa-mir-4507, hsa-mir-6132, hsa-mir-11401, hsa-mir-141, hsa-mir-10526, hsa-mir-10392, hsa-mir-1271, hsa-mir-505,
hsa-mir-3200, hsa-mir-4746, hsa-mir-4514, hsa-mir-6782, hsa-mir-4730, hsa-mir-4760, hsa-mir-568, hsa-mir-4756, hsa-mir-6090, hsa-mir-3180-2, hsa-mir-492, hsa-mir-4489, hsa-mir-5584, hsa-mir-6883, hsa-mir-3648-1, hsa-mir-10393, hsa-mir-3650, hsa-mir-3183, hsa-mir-3619, hsa-mir-320b-1, hsa-mir-12132, hsa-mir-6777, hsa-mir-3180-5, hsa-mir-3913-1, hsa-mir-1225,
hsa-mir-2467, hsa-mir-4521, hsa-mir-12122, hsa-mir-7155, hsa-mir-10523, hsa-mir-4638, hsa-mir-604, hsa-mir-760, hsa-mir-564, hsa-mir-10396a, hsa-mir-12133, hsa-mir-4530, hsa-mir-190a, hsa-mir-6724-3, hsa-mir-5696, hsa-mir-6511a-2, hsa-mir-548o, hsa-mir-3162, hsa-mir-4802, hsa-mir-12136, hsa-mir-451b, hsa-mir-4486, hsa-mir-1843, hsa-mir-4714, hsa-mir-4796,
hsa-mir-670, hsa-mir-10394, hsa-mir-8076, hsa-mir-10401, hsa-mir-4665, hsa-mir-3688-2, hsa-mir-3145, hsa-mir-5787, hsa-mir-1184-1, hsa-mir-12127, hsa-mir-9898, hsa-mir-1301, hsa-mir-6756, hsa-mir-5188, hsa-mir-10525, hsa-mir-12114, hsa-mir-663a, hsa-mir-9-1, hsa-mir-6842, hsa-mir-3197, hsa-mir-6737, hsa-mir-4734, hsa-mir-1303, hsa-mir-4683, hsa-mir-4696,
hsa-mir-6529, hsa-mir-548f-3, hsa-mir-4795, hsa-mir-4767, hsa-mir-3124, hsa-mir-12119, hsa-mir-548t, hsa-mir-618, hsa-mir-3975, hsa-mir-5693, hsa-mir-4678, hsa-mir-1234, hsa-mir-4754, hsa-mir-4757, hsa-mir-7112, hsa-mir-2052, hsa-mir-4740, hsa-mir-7-2, hsa-mir-197, hsa-mir-10397, hsa-let-7c, hsa-mir-100, hsa-mir-455, hsa-mir-4466, hsa-mir-3159,
hsa-mir-4794, hsa-mir-7846, hsa-mir-4726, hsa-mir-551a, hsa-mir-3188, hsa-mir-662, hsa-mir-4257, hsa-mir-3180-1

Level 2: binding at a promoter supported by high-throughput data (750):
hsa-let-7a-1, hsa-let-7d, hsa-let-7e, hsa-let-7f-1, hsa-let-7f-2, hsa-let-7g, hsa-let-7i, hsa-mir-101-2, hsa-mir-103a-1, hsa-mir-103a-2, hsa-mir-106b, hsa-mir-10a, hsa-mir-1178, hsa-mir-1181, hsa-mir-1182, hsa-mir-1185-1, hsa-mir-1185-2, hsa-mir-1193, hsa-mir-1197, hsa-mir-1200, hsa-mir-1226, hsa-mir-1227, hsa-mir-1228, hsa-mir-1229, hsa-mir-1233-1,
hsa-mir-1233-2, hsa-mir-1236, hsa-mir-1237, hsa-mir-1238, hsa-mir-1244-1, hsa-mir-1248, hsa-mir-1251, hsa-mir-1252, hsa-mir-1254-1, hsa-mir-1255a, hsa-mir-1255b-2, hsa-mir-1256, hsa-mir-125a, hsa-mir-126, hsa-mir-1262, hsa-mir-1266, hsa-mir-127, hsa-mir-1270, hsa-mir-1273c, hsa-mir-1273d, hsa-mir-1273f, hsa-mir-1273g, hsa-mir-1276, hsa-mir-1277, hsa-mir-1278,
hsa-mir-1281, hsa-mir-1285-1, hsa-mir-1287, hsa-mir-1288, hsa-mir-1289-1, hsa-mir-129-2, hsa-mir-1290, hsa-mir-1291, hsa-mir-1292, hsa-mir-1293, hsa-mir-1294, hsa-mir-1296, hsa-mir-1302-11, hsa-mir-1302-4, hsa-mir-1304, hsa-mir-1306, hsa-mir-1307, hsa-mir-130a, hsa-mir-130b, hsa-mir-1322, hsa-mir-134, hsa-mir-1343, hsa-mir-135a-2, hsa-mir-136, hsa-mir-140,
hsa-mir-142, hsa-mir-144, hsa-mir-1469, hsa-mir-146a, hsa-mir-146b, hsa-mir-147b, hsa-mir-148a, hsa-mir-148b, hsa-mir-1537, hsa-mir-1539, hsa-mir-154, hsa-mir-155, hsa-mir-15a, hsa-mir-15b, hsa-mir-16-1, hsa-mir-16-2, hsa-mir-17, hsa-mir-181a-1, hsa-mir-181a-2, hsa-mir-181b-1, hsa-mir-181b-2, hsa-mir-182, hsa-mir-1825, hsa-mir-183, hsa-mir-185,
hsa-mir-186, hsa-mir-188, hsa-mir-18a, hsa-mir-1908, hsa-mir-1909, hsa-mir-191, hsa-mir-1914, hsa-mir-192, hsa-mir-194-2, hsa-mir-198, hsa-mir-19a, hsa-mir-19b-1, hsa-mir-205, hsa-mir-20a, hsa-mir-21, hsa-mir-2110, hsa-mir-2116, hsa-mir-218-1, hsa-mir-22, hsa-mir-221, hsa-mir-222, hsa-mir-223, hsa-mir-224, hsa-mir-2277, hsa-mir-2278,
hsa-mir-2355, hsa-mir-23a, hsa-mir-24-2, hsa-mir-25, hsa-mir-27a, hsa-mir-28, hsa-mir-2909, hsa-mir-299, hsa-mir-29b-2, hsa-mir-29c, hsa-mir-300, hsa-mir-301a, hsa-mir-301b, hsa-mir-302a, hsa-mir-302b, hsa-mir-302c, hsa-mir-302d, hsa-mir-3064, hsa-mir-30a, hsa-mir-30b, hsa-mir-30c-1, hsa-mir-30c-2, hsa-mir-30d, hsa-mir-30e, hsa-mir-31,
hsa-mir-3115, hsa-mir-3116-1, hsa-mir-3120, hsa-mir-3121, hsa-mir-3122, hsa-mir-3125, hsa-mir-3127, hsa-mir-3128, hsa-mir-3130-2, hsa-mir-3133, hsa-mir-3136, hsa-mir-3137, hsa-mir-3138, hsa-mir-3140, hsa-mir-3142, hsa-mir-3144, hsa-mir-3146, hsa-mir-3150a, hsa-mir-3153, hsa-mir-3155a, hsa-mir-3157, hsa-mir-3158-1, hsa-mir-3160-1, hsa-mir-3163, hsa-mir-3164,
hsa-mir-3165, hsa-mir-3170, hsa-mir-3173, hsa-mir-3175, hsa-mir-3177, hsa-mir-3179-1, hsa-mir-3179-4, hsa-mir-3181, hsa-mir-3189, hsa-mir-3192, hsa-mir-3193, hsa-mir-3198-2, hsa-mir-3199-2, hsa-mir-32, hsa-mir-320a, hsa-mir-320b-2, hsa-mir-323a, hsa-mir-323b, hsa-mir-324, hsa-mir-329-1, hsa-mir-329-2, hsa-mir-337, hsa-mir-339, hsa-mir-33a, hsa-mir-340,
hsa-mir-345, hsa-mir-3605, hsa-mir-3607, hsa-mir-3609, hsa-mir-361, hsa-mir-3610, hsa-mir-3611, hsa-mir-3613, hsa-mir-3614, hsa-mir-3615, hsa-mir-3618, hsa-mir-362, hsa-mir-3620, hsa-mir-3651, hsa-mir-3652, hsa-mir-3653, hsa-mir-3654, hsa-mir-3655, hsa-mir-3656, hsa-mir-3657, hsa-mir-3658, hsa-mir-3662, hsa-mir-3667, hsa-mir-367, hsa-mir-3675,
hsa-mir-3677, hsa-mir-3679, hsa-mir-3680-1, hsa-mir-3680-2, hsa-mir-3684, hsa-mir-369, hsa-mir-3690-1, hsa-mir-3691, hsa-mir-3692, hsa-mir-370, hsa-mir-376a-1, hsa-mir-376a-2, hsa-mir-376b, hsa-mir-376c, hsa-mir-377, hsa-mir-378a, hsa-mir-378d-2, hsa-mir-378j, hsa-mir-379, hsa-mir-380, hsa-mir-381, hsa-mir-382, hsa-mir-3909, hsa-mir-3912, hsa-mir-3916,
hsa-mir-3917, hsa-mir-3922, hsa-mir-3936, hsa-mir-3939, hsa-mir-3940, hsa-mir-3941, hsa-mir-3942, hsa-mir-3944, hsa-mir-3945, hsa-mir-409, hsa-mir-410, hsa-mir-411, hsa-mir-412, hsa-mir-423, hsa-mir-425, hsa-mir-4258, hsa-mir-4263, hsa-mir-4285, hsa-mir-4292, hsa-mir-4295, hsa-mir-4306, hsa-mir-4308, hsa-mir-431, hsa-mir-4315-1, hsa-mir-4315-2,
hsa-mir-432, hsa-mir-4323, hsa-mir-4326, hsa-mir-433, hsa-mir-4421, hsa-mir-4422, hsa-mir-4427, hsa-mir-4428, hsa-mir-4434, hsa-mir-4435-1, hsa-mir-4435-2, hsa-mir-4438, hsa-mir-4444-1, hsa-mir-4446, hsa-mir-4447, hsa-mir-4448, hsa-mir-4449, hsa-mir-4452, hsa-mir-4453, hsa-mir-4458, hsa-mir-4459, hsa-mir-4467, hsa-mir-4469, hsa-mir-4470, hsa-mir-4479,
hsa-mir-4482, hsa-mir-4485, hsa-mir-4496, hsa-mir-4498, hsa-mir-4499, hsa-mir-4503, hsa-mir-4504, hsa-mir-4506, hsa-mir-4511, hsa-mir-4512, hsa-mir-4515, hsa-mir-4517, hsa-mir-4518, hsa-mir-4519, hsa-mir-451a, hsa-mir-452, hsa-mir-4522, hsa-mir-4523, hsa-mir-4525, hsa-mir-4534, hsa-mir-454, hsa-mir-4632, hsa-mir-4633, hsa-mir-4635, hsa-mir-4636,
hsa-mir-4637, hsa-mir-4639, hsa-mir-4642, hsa-mir-4644, hsa-mir-4646, hsa-mir-4647, hsa-mir-4648, hsa-mir-4651, hsa-mir-4655, hsa-mir-4657, hsa-mir-4658, hsa-mir-4659a, hsa-mir-4663, hsa-mir-4664, hsa-mir-4666a, hsa-mir-4668, hsa-mir-4672, hsa-mir-4673, hsa-mir-4676, hsa-mir-4677, hsa-mir-4680, hsa-mir-4681, hsa-mir-4685, hsa-mir-4687, hsa-mir-4690,
hsa-mir-4691, hsa-mir-4695, hsa-mir-4700, hsa-mir-4706, hsa-mir-4707, hsa-mir-4709, hsa-mir-4720, hsa-mir-4721, hsa-mir-4722, hsa-mir-4723, hsa-mir-4724, hsa-mir-4727, hsa-mir-4728, hsa-mir-4732, hsa-mir-4733, hsa-mir-4735, hsa-mir-4738, hsa-mir-4741, hsa-mir-4742, hsa-mir-4744, hsa-mir-4745, hsa-mir-4747, hsa-mir-4748, hsa-mir-4749, hsa-mir-4751,
hsa-mir-4753, hsa-mir-4755, hsa-mir-4758, hsa-mir-4761, hsa-mir-4762, hsa-mir-4764, hsa-mir-4765, hsa-mir-4766, hsa-mir-4769, hsa-mir-4771-2, hsa-mir-4773-1, hsa-mir-4774, hsa-mir-4775, hsa-mir-4777, hsa-mir-4779, hsa-mir-4781, hsa-mir-4782, hsa-mir-4785, hsa-mir-4786, hsa-mir-4793, hsa-mir-4797, hsa-mir-4799, hsa-mir-4803, hsa-mir-4804, hsa-mir-483,
hsa-mir-484, hsa-mir-485, hsa-mir-486-1, hsa-mir-487a, hsa-mir-487b, hsa-mir-491, hsa-mir-493, hsa-mir-494, hsa-mir-495, hsa-mir-496, hsa-mir-4999, hsa-mir-499a, hsa-mir-5000, hsa-mir-5001, hsa-mir-5006, hsa-mir-5008, hsa-mir-5009, hsa-mir-500a, hsa-mir-500b, hsa-mir-501, hsa-mir-5010, hsa-mir-502, hsa-mir-504, hsa-mir-5047, hsa-mir-5088,
hsa-mir-5089, hsa-mir-5090, hsa-mir-5091, hsa-mir-5094, hsa-mir-5095, hsa-mir-5096, hsa-mir-5187, hsa-mir-5192, hsa-mir-5194, hsa-mir-5196, hsa-mir-532, hsa-mir-539, hsa-mir-541, hsa-mir-543, hsa-mir-544a, hsa-mir-544b, hsa-mir-548a-3, hsa-mir-548aa-2, hsa-mir-548ac, hsa-mir-548al, hsa-mir-548am, hsa-mir-548ao, hsa-mir-548aq, hsa-mir-548ar, hsa-mir-548at,
hsa-mir-548au, hsa-mir-548aw, hsa-mir-548d-1, hsa-mir-548e, hsa-mir-548j, hsa-mir-548k, hsa-mir-548l, hsa-mir-548o-2, hsa-mir-548p, hsa-mir-548s, hsa-mir-548u, hsa-mir-550a-1, hsa-mir-550a-2, hsa-mir-550a-3, hsa-mir-551b, hsa-mir-553, hsa-mir-554, hsa-mir-555, hsa-mir-558, hsa-mir-5581, hsa-mir-5582, hsa-mir-5585, hsa-mir-5588, hsa-mir-559, hsa-mir-5591,
hsa-mir-561, hsa-mir-562, hsa-mir-566, hsa-mir-567, hsa-mir-5687, hsa-mir-569, hsa-mir-5690, hsa-mir-5692b, hsa-mir-5695, hsa-mir-5697, hsa-mir-5706, hsa-mir-571, hsa-mir-574, hsa-mir-576, hsa-mir-578, hsa-mir-579, hsa-mir-580, hsa-mir-581, hsa-mir-582, hsa-mir-583, hsa-mir-586, hsa-mir-588, hsa-mir-589, hsa-mir-590, hsa-mir-591,
hsa-mir-593, hsa-mir-597, hsa-mir-598, hsa-mir-601, hsa-mir-6070, hsa-mir-6075, hsa-mir-6079, hsa-mir-6084, hsa-mir-611, hsa-mir-612, hsa-mir-6124, hsa-mir-6125, hsa-mir-6133, hsa-mir-614, hsa-mir-615, hsa-mir-616, hsa-mir-6165, hsa-mir-620, hsa-mir-621, hsa-mir-623, hsa-mir-624, hsa-mir-625, hsa-mir-627, hsa-mir-628, hsa-mir-629,
hsa-mir-630, hsa-mir-632, hsa-mir-634, hsa-mir-635, hsa-mir-636, hsa-mir-637, hsa-mir-638, hsa-mir-640, hsa-mir-643, hsa-mir-644a, hsa-mir-647, hsa-mir-648, hsa-mir-6500, hsa-mir-6501, hsa-mir-6502, hsa-mir-6505, hsa-mir-6506, hsa-mir-6508, hsa-mir-6509, hsa-mir-6511a-1, hsa-mir-6511b-1, hsa-mir-6511b-2, hsa-mir-6512, hsa-mir-6513, hsa-mir-6514,
hsa-mir-6515, hsa-mir-6516, hsa-mir-654, hsa-mir-655, hsa-mir-656, hsa-mir-658, hsa-mir-659, hsa-mir-660, hsa-mir-664a, hsa-mir-664b, hsa-mir-665, hsa-mir-668, hsa-mir-671, hsa-mir-6727, hsa-mir-6728, hsa-mir-6729, hsa-mir-6731, hsa-mir-6732, hsa-mir-6733, hsa-mir-6734, hsa-mir-6735, hsa-mir-6738, hsa-mir-6739, hsa-mir-6740, hsa-mir-6741,
hsa-mir-6742, hsa-mir-6743, hsa-mir-6745, hsa-mir-6746, hsa-mir-6747, hsa-mir-6748, hsa-mir-6749, hsa-mir-6750, hsa-mir-6751, hsa-mir-6752, hsa-mir-6753, hsa-mir-6755, hsa-mir-6758, hsa-mir-6759, hsa-mir-6761, hsa-mir-6762, hsa-mir-6764, hsa-mir-6766, hsa-mir-6767, hsa-mir-6769a, hsa-mir-6770-1, hsa-mir-6770-3, hsa-mir-6772, hsa-mir-6774, hsa-mir-6775,
hsa-mir-6776, hsa-mir-6778, hsa-mir-6779, hsa-mir-6780a, hsa-mir-6780b, hsa-mir-6781, hsa-mir-6783, hsa-mir-6784, hsa-mir-6785, hsa-mir-6786, hsa-mir-6787, hsa-mir-6789, hsa-mir-6790, hsa-mir-6793, hsa-mir-6796, hsa-mir-6797, hsa-mir-6798, hsa-mir-6801, hsa-mir-6802, hsa-mir-6803, hsa-mir-6804, hsa-mir-6805, hsa-mir-6806, hsa-mir-6807, hsa-mir-6810,
hsa-mir-6812, hsa-mir-6814, hsa-mir-6816, hsa-mir-6817, hsa-mir-6818, hsa-mir-6819, hsa-mir-6820, hsa-mir-6821, hsa-mir-6822, hsa-mir-6824, hsa-mir-6825, hsa-mir-6826, hsa-mir-6827, hsa-mir-6830, hsa-mir-6831, hsa-mir-6832, hsa-mir-6833, hsa-mir-6834, hsa-mir-6835, hsa-mir-6836, hsa-mir-6837, hsa-mir-6838, hsa-mir-6839, hsa-mir-6840, hsa-mir-6841,
hsa-mir-6843, hsa-mir-6844, hsa-mir-6845, hsa-mir-6846, hsa-mir-6847, hsa-mir-6848, hsa-mir-6849, hsa-mir-6850, hsa-mir-6851, hsa-mir-6852, hsa-mir-6853, hsa-mir-6854, hsa-mir-6855, hsa-mir-6856, hsa-mir-6857, hsa-mir-6859-1, hsa-mir-6859-3, hsa-mir-6861, hsa-mir-6862-1, hsa-mir-6862-2, hsa-mir-6864, hsa-mir-6865, hsa-mir-6866, hsa-mir-6868, hsa-mir-6869,
hsa-mir-6870, hsa-mir-6871, hsa-mir-6873, hsa-mir-6874, hsa-mir-6875, hsa-mir-6876, hsa-mir-6877, hsa-mir-6878, hsa-mir-6879, hsa-mir-6881, hsa-mir-6882, hsa-mir-6884, hsa-mir-6885, hsa-mir-6886, hsa-mir-6888, hsa-mir-6889, hsa-mir-6890, hsa-mir-6891, hsa-mir-6892, hsa-mir-6893, hsa-mir-6894, hsa-mir-6895, hsa-mir-7-1, hsa-mir-7-3, hsa-mir-7106,
hsa-mir-7109, hsa-mir-711, hsa-mir-7110, hsa-mir-7111, hsa-mir-7113, hsa-mir-7114, hsa-mir-7150, hsa-mir-7161, hsa-mir-7162, hsa-mir-744, hsa-mir-758, hsa-mir-761, hsa-mir-762, hsa-mir-765, hsa-mir-766, hsa-mir-769, hsa-mir-770, hsa-mir-7704, hsa-mir-7705, hsa-mir-7706, hsa-mir-7843, hsa-mir-7844, hsa-mir-7851, hsa-mir-7974, hsa-mir-7976,
hsa-mir-8055, hsa-mir-8057, hsa-mir-8063, hsa-mir-8064, hsa-mir-8066, hsa-mir-8072, hsa-mir-8073, hsa-mir-8077, hsa-mir-8085, hsa-mir-8086, hsa-mir-877, hsa-mir-887, hsa-mir-889, hsa-mir-922, hsa-mir-92a-1, hsa-mir-92b, hsa-mir-93, hsa-mir-933, hsa-mir-939, hsa-mir-940, hsa-mir-942, hsa-mir-943, hsa-mir-96, hsa-mir-98, hsa-mir-99b
